Organism: Homo sapiens
Source: Harmonizome dataset HMDB Metabolites of Enzymes
Set type: metabolite
Association: protein-metabolite associations by manual literature curation
Measurement: association by literature curation

Genes (12):
B3GNT7 CHST1 CHST3 CHST6 CHST7 FMOD GALNS GNAS GNS GUSB KERA OMD

Gene set: Keratan
Link: http://www.hmdb.ca/metabolites/HMDB01165
